Curated Gene Ontology annotations of one organism
Evidence codes: ISS sequence or structural similarity

ATP hydrolysis activity (molecular function, GO:0016887)
- P53464 (Actin, cytoskeletal): enables, ISS
- P69003 (Actin CyI, cytoplasmic): enables, ISS

Organism: Heliocidaris tuberculata
